Set: Inflammatory breast cancer
Species: Homo sapiens
Database: Enrichr library Rare Diseases GeneRIF ARCHS4 Predictions
Set type: genes associated with a disease
Resource: https://www.ncbi.nlm.nih.gov/gene/about-generif

Genes (200):
ABCD1 ACOD1 ACSL1 ADGRE2 ADORA2A AMPD3 AP5B1 AQP9 ARAP1 ARHGAP31 ARHGEF11 ARHGEF2 ATP13A3 B4GALT5 BCL2A1 BCL3 C1QC C3AR1 C5AR1 CASP5 CCL3L3 CCR1 CCR5 CCRL2 CD14
CD163 CD274 CD4 CD40 CD68 CEBPB CHMP4B CHST11 CLCF1 CMPK2 CREG1 CSRNP1 CTSB CTSS CTSZ CXCL16 CXCL3 CXCL8 DHX58 DRAM1 DUSP5 EFHD2 EHBP1L1 EHD1 ELF4
ELL EMILIN2 FCER1G FCGRT FLVCR2 FOSL2 FTL FURIN GBP1 GBP2 GNAI2 GNS GPR132 GPR84 GRAMD1A GRINA GRN HCAR2 HCK HELZ2 HEXB ICAM1 IER3 IFI30 IFIH1
IFIT3 IFNGR2 IGF2R IL10RA IL13RA1 IL15RA IL1B IL1RN IL27 IRAK2 ISY1-RAB43 ITGAX LACTB LAMP1 LAP3 LAPTM5 LCP2 LGALS9 LILRB1 LILRB2 LILRB3 LILRB4 LITAF LRP10 LYN
MAN2B1 MAP2K3 MAPKAPK2 METRNL MGAT1 MMP14 MMP19 MOB3C MSC MVP MX2 MYO9B N4BP1 NAMPT NCF2 NFKB1 NFKB2 NFKBIE NINJ1 NIPAL4 NOD2 NPL OASL OGFR OSCAR
PARP12 PARP14 PFKFB3 PIK3AP1 PIK3R5 PILRA PIM3 PLAUR PLEKHO2 PML PPP1R18 PRKCD PSAP PTGS2 PTPN1 RAB35 RAB7B RAPGEF1 RELB RIPK1 RNF19B S100A11 SBNO2 SECTM1 SERPINB2
SERPINB8 SIGLEC1 SIGLEC9 SIRPA SLAMF7 SLC15A3 SLC2A6 SLC43A2 SNX9 SOCS1 SOCS3 SOD2 SPHK1 SPI1 SPSB1 SQOR SRC STAT6 STK40 STX11 SUSD6 TAP1 TBC1D2B TCIRG1 THEMIS2
TICAM1 TLN1 TLR2 TLR4 TLR8 TMBIM1 TMEM127 TNF TNFAIP2 TNFRSF14 TNFRSF1A TNFRSF1B TNIP1 TOM1 TRAF1 TRIM25 TRIP10 TYMP UNC93B1 USP12 VASP WDR1 ZC3H12A ZDHHC5 ZNFX1
